# apoptosis: decreased (gefitinib)

Organism: Saccharomyces cerevisiae S288C
Source: Saccharomyces Genome Database phenotype annotations

Genes whose perturbation gives this phenotype (1):
- CYC3 (holocytochrome c synthase CYC3): null, classical genetics, gefitinib induced apoptosis is mitochondrial dependent PMID:21468577

Parent terms: is a apoptosis: decreased
